Retrograde neurotrophin signalling
Homo sapiens, miEAA, miRPathDB Reactome mature

microRNAs (2):
- hsa-miR-34a-5p
- hsa-miR-615-3p
